Organism: Homo sapiens
Source: Harmonizome dataset COMPARTMENTS Text-mining Protein Localization Evidence Scores
Set type: cellular component
Association: protein-cellular component associations from automated text-mining of biomedical literature
Measurement: association by text-mining

Genes (514):
TFAM, POLG, MT-ATP8, TWNK, HVCN1, NPTX2, UCN, CS, NDC1, GJB2, DGUOK, COX6CP4, TYMP, OGG1, NRF1, COX4I1, MTERF1, TFB2M, SLC26A4, POLG2, RRM2B, MPV17, SSBP1, POLRMT, SOD2,
SUCLA2, PPARGC1A, RAG1, TFB1M, MFN2, PTGS1, PPARG, FAM20C, TK2, SURF1, INS, NDUFA1, SUCLG1, ARHGAP21, SLC25A4, FXN, MFN1, DNAH8, OPA3, RPS3, GJB3, MUTYH, CTNNA2, OPA1, GNB1,
EDNRB, SCAI, SIRT1, SCO2, TP53, ACO2, WFS1, TRMU, TOP1MT, LIG3, STAB2, UNG, NDUFS2, SRY, AMELY, GJB6, GABPB1, AMELX, DCK, UCP2, CASP3, TK1, HLA-DQA1, BAX, CAT,
NDUFS1, MSH2, LRPPRC, COX10, GPX1, TMEM70, TCEA1, ANOS1, UCP1, DNM1L, COX5B, SYPL1, EEF1A1, ZFY, PIF1, NDUFA5, GPX4, SIRT3, PUS1, EEF1A1P6, TOP1, NDUFV1, EXOG, GPX5, SCO1,
GAPDH, ENDOG, COX8A, HGS, RPS11, COX5A, TRMT10C, NDUFA9, GCK, FIS1, CTU2, RPS14, DUS3L, IMMT, INSC, MRPS12, MC1R, NDUFAF5, MGME1, MRM1, PPRC1, APOE, COXFA4, ELAC2, COX7A1,
KLHL17, RAG2, GSTT4, AIFM1, GSTT1, UCP3, LONP1, MTPAP, ACTG1, CFAP410, GFM1, OTOF, TIMM8A, ZFX, ACTB, NDUFS7, CRYZ, CD4, NDUFAF1, TDP1, AVPR2, COX15, LRBA, GSTM1, RNASEH1,
HSPD1, COX6A1, MRM2, C1D, NEIL1, HK2, NTHL1, PHB1, DHODH, PTCD1, SERAC1, TRMT1, HADH, HSPA4, MRPL11, MDH2, CASP9, ESRRA, LARS1, RIDA, DARS2, MPI, APEX2, NDUFV2, GPI,
JAG2, ATP5PO, ALDH2, PTCD2, TNF, PDHA1, AKT1, MDH1, PRRC2A, LIG4, NOS3, LIG1, RECQL4, SDHC, NDUFS3, MRPL43, TLR9, NDUFS4, PRDX3, FH, PINK1, NAA35, MTHFR, CYP2E1, PNPT1,
HMOX1, DNTT, NDUFS8, NDUFB3, NDUFA11, APOLD1, HNF1A, RPS13, ATPAF2, MRPL12, MTO1, BCS1L, CBS, HLA-DPB1, NDUFC2, MRPS7, PPARA, BCL2L1, FEV, FBXL4, PID1, UST, NOTCH3, YARS2, RNASEH2A,
FGA, ZNF410, MRM3, CCL1, HIBCH, HTR2A, DECR1, FST, RAD52, PARP1, GABPA, REV3L, F13B, DENR, SDHD, DNPH1, TMBIM6, TERT, AARS1, RPS5, SLC25A38, COX6B1, NDUFB8, XRCC1, HLA-C,
UNK, HIF1A, FABP3, RPS12, RMND1, ATP5F1A, SPG7, ADH4, NDUFA7, HES4, HES2, UQCRFS1, AGK, MYH14, IRS1, ATM, GDAP1, BRCA1, RGMB, CTU1, CYCS, ATXN3, NOTCH4, SULT4A1, TIMM23,
DAP3, MLH1, IDH2, NDUFAF6, PRORP, HNMT, SIRT4, RPL10, HERC2, PPA2, PARL, SIRT5, HTT, ATP5PD, POLI, ADH1B, RPF2, SLC25A2, PTEN, ST6GALNAC1, LARS2, MCAT, IGFL2, PPY2P, PABPC5,
IARS1, ABCB7, GGN, MTERF3, NCR2, CREB1, SREBF1, RBP3, PHETA1, ERAL1, SOX13, TRPC4AP, LATS1, DNMT3B, EYA1, COX7A2, MRTO4, MRPL38, EXO1, POU3F4, METAP1D, ACSM4, MRPL27, SIX1, PPARGC1B,
NDUFC1, LINC00207, RNF14, LEP, GOLPH3, OTC, AFG3L2, CCL16, DHFR, PHB2, NUDT1, RBBP9, DNAJA3, RPS2, CFH, TACO1, GCG, COX11, DNM1, BNIP3, METTL17, MPV17L2, TPI1, NDUFA8, SDHB,
C1QL3, SRBD1, UPP1, MPIG6B, ACAD9, MTOR, AGA, INPP1, SIRT7, WDR36, MRPS5, COG8, HK1, MRPL18, TEFM, NDUFS6, TMPRSS13, LETM2, IGF1, DNASE1L1, SACS, VSX2, ATAD1, CARD17P, ERCC2,
CALCR, FEN1, MYOC, LCLAT1, BAHCC1, NOA1, MTERF2, VIRMA, FPR3, PHKA2, FBF1, POU5F1, NDUFAF2, SLIRP, CLPB, POMC, AMPD1, PFKM, COX16, PNKP, DMD, ALAS2, HOGA1, NDUFB9, IDH1,
SIRT6, DAZ2, CHCHD10, PC, RPL5, CMPK1, MRPL47, RPS19, DAZ1, TENT4A, MFF, AIFM3, ABCB8, HTRA2, DTYMK, PRIM1, IL6, MSH6, MGAM, GFER, LMNA, CLEC3A, OPTN, RPTOR, ACE,
IRF2BP1, MRPS10, KRTAP1-3, CHRDL2, CLPP, ACADVL, CHML, DHFR2, RPF1, MRPL2, COX18, SIRT2, RARS2, TOP3A, C1QTNF6, TUFM, CLEC2B, DDX21, PPIF, FGF21, JUN, LRCH4, CLEC10A, CR1, UQCRC1,
MTRF1, PURA, GARS1, SLC19A2, LDHB, CMPK2, IBA57, DNA2, FOXJ3, GZMM, NLRP3, APTX, DNASE1L2, DNAJC19, BCL2, ATP5F1E, OAZ3, NPS, TMEM126B, ESR2, SLC29A3, NME3, RAD51, LAD1, TIMM44,
CNR1, PDPN, NDUFB1, LMX1B, PRKCI, APP, MRPL37, COX6C, KRTAP1-1, WRN, OR1L6, PIGY, NANOG, ATP9B, RAD50, FRY, YY1, NME4, GH2, PARK7, OGDH, DNMT3A, SLC25A6, MRPS11, TSPO,
MYH6, NDUFAF3, CHCHD1, NIPSNAP2, PGAM2, MIRLET7B, LDB3, LRRK2, BECN1, APEX1, SLC25A27, SLC27A1, MATK, GUSB

Gene list: cytoplasmic chromosome
A chromosome found in the cytoplasm. (Gene Ontology, GO_0000229)
